# Ullrich congenital muscular dystrophy 2

Organism: Rattus norvegicus
Source: Rat Genome Database disease ontology annotations
Evidence codes: ISO sequence orthology

An Ullrich congenital muscular dystrophy characterized by joint hypermobility, proximal contractures, and muscle weakness precluding ambulation that has material basis in homozygous mutation in the COL12A1 gene on chromosome 6q.

Genes annotated directly (1):
- Col12a1 (collagen type XII alpha 1 chain): ISO from OMIM; ISO from ClinVar PMID:16199547

Identifier: DOID:0060948
Synonyms: UCMD2
Parent terms: is a Ullrich congenital muscular dystrophy
